# X-linked spermatogenic failure 2

Organism: Xenopus tropicalis
Source: Alliance of Genome Resources disease annotations
Evidence codes: IEA electronic annotation

A spermatogenic failure that is characterized by meiotic arrest of spermatocytes and mixed testicular atrophy that has material basis in X-linked inheritance of mutation in the TEX11 gene on chromosome Xq13.

Associated genes (1):
- tex11 (testis expressed 11): implicated via orthology, IEA based on TEX11 (Hsa)

Identifier: DOID:0070185
Synonyms: male infertility from defect in meiosis; SPGFX2; TEX11-RELATED CONDITION
Parent terms: is a X-linked recessive disease; is a spermatogenic failure; is a azoospermia
